Organism: Homo sapiens
Source: Alliance of Genome Resources disease annotations
Evidence codes: IAGP association of genotype and phenotype

Associated genes (1):
- NIN (ninein): implicated, IAGP

Disease: Seckel syndrome 7
A Seckel syndrome that has material basis in compound heterozygous mutation in the NIN gene on chromosome 14q22.
Identifier: DOID:0070011
Synonyms: NIN-RELATED CONDITION; SCKL7
Parent terms: is a Seckel syndrome
